microRNA set: bone maturation
Species: Homo sapiens
Database: miEAA, miRPathDB GO Biological process mature

microRNAs (1):
hsa-miR-214-3p
